Relations of Homo sapiens FLT1 in MSigDB transcription factor motif sets, through Pathway Commons

FLT1 has its expression controlled by ATF1; ATF2; ATF3; CREB1; E4F1; EBF2; ELF2; ETS2; FOXO4; GABPA; GABPB2; ITGAL; JUN; MAF; NFE2; NKX2-1; NR6A1; OR5I1; PAX4; RUNX1; SP1; SP3; STAT4; STAT5A; STAT5B.
FLT1 has its expression controlled by STAT6.